Organism: Sus scrofa
Source: Gene Ontology annotations
Aspect: biological process
Evidence codes: IEA electronic annotation

Genes annotated directly (2):
- ABHD17B (abhydrolase domain containing 17B, depalmitoylase): involved in, IEA
- VPS35 (VPS35 retromer complex component): involved in, IEA

Further genes annotated to more specific terms (2):
FYN INS

GO term: regulation of dendritic spine maintenance
Any process that modulates the frequency, rate or extent of dendritic spine maintenance.
Identifier: GO:1902950
Parent terms: is a regulation of postsynapse organization; is a regulation of plasma membrane bounded cell projection organization
Regulates: regulates dendritic spine maintenance
Child terms with annotated genes: negative regulation of dendritic spine maintenance (1); positive regulation of dendritic spine maintenance (1)
